protoheme IX farnesyltransferase activity
Canis lupus familiaris, Gene Ontology annotations

Catalysis of the reaction: protoheme IX + (2E,6E)-farnesyl diphosphate + H2O = heme O + diphosphate.

Identifier: GO:0008495
Synonyms: haem O synthase activity; heme A:farnesyltransferase activity; heme O synthase activity; protohaem IX farnesyltransferase activity
Parent terms: is a prenyltransferase activity
Aspect: molecular function
Evidence codes: IBA biological aspect of ancestor; IEA electronic annotation

Genes annotated directly (1):
- COX10 (cytochrome c oxidase assembly factor heme A:farnesyltransferase COX10): enables, IEA; IBA
